CTD Gene-Chemical Interactions
Organism: Homo sapiens
Source: Harmonizome
Chemical-gene interactions curated from literature

CASP3, CASP9 (INO 1001)
AIFM1 (BGP 15)
NR1I2 (Prometryne)
E2F1, MYC, RB1 (5-nitroso-8-quinolinol)
AHR (1-methylfluorene)
BCL2, CASP3, FAS, PDGFRA, TNFRSF10A, TNFRSF10B (HhAntag691)
CYP1A2 (Oxazines)
DPP4, DPP8 (vildagliptin)
EGFR, PTGS1, PTGS2 (malabaricone C; A butanone that has formula C21H26O5. (Chemical Entities of Biological Interest Ontology, CHEBI_69015))
NR3C1, SLC6A3 (GBR 12935)
ABCB11, GSTP1 (Clofazimine)
CASP3 (inostamycin)
BAX, CYP2E1, GSTP1, MKI67, PCNA (Cyclohexanols; An alcohol in which one or more hydroxy groups are attached to a cyclohexane skeleton. (Chemical Entities of Biological Interest Ontology, CHEBI_23480))
DRD1, DRD2 (EEDQ)
APP (DP 155)
ABCB11, INS, NR1I2, SLCO1B1, SLCO1B3, SLCO2B1 (glimepiride; A N-acylurea that has formula C24H34N4O5S. (Chemical Entities of Biological Interest Ontology, CHEBI_5383))
ALB, CYP1A2 (9-anthraldehyde)
TSHB (4-methoxy-3-phenylenediamine)
PRL (bemitradine)
DHFR, GSTA3, SLC19A1 (Trimetrexate)
ABCG2, CYP1A1 (oxfendazole; A member of the class of benzimidazoles that is fenbendazole in which the sulfur has been oxidised to the corresponding sulfoxide. (Chemical Entities of Biological Interest Ontology, CHEBI_35812))
CASP2, CASP3, CASP9, MAPT, ODC1, PARP1 (Podophyllotoxin; An organic heterotetracyclic compound that has a furonaphthodioxole skeleton bearing a 3,4,5-trimethoxyphenyl substituent. It is found in the roots and rhizomes of Podophyllum species and is used for the topical treatment of genital warts. (Chemical Entities of Biological Interest Ontology, CHEBI_50305))
ACP5, CTSK, CYP1A2, NPY, TH, VIP (Guanethidine)
ADCY5, COMT, DRD1, DRD5 (dihydrexidine)
GABRA1, GABRB2, GABRG2, PCNA (bromoform; A bromomethane that has formula CHBr3. (Chemical Entities of Biological Interest Ontology, CHEBI_38682))
AKR1C1, AKR1C2, AKR1C4 (5-dihydrodeoxycorticosterone)
CASP3, CASP7, KCNH2, TSPO (alpidem)
TAS1R2, TAS1R3 (neotame; A dipeptide composed of N-(3,3-dimethylbutyl)-L-aspartic acid and methyl L-phenylalanate units joined by a peptide linkage. (Chemical Entities of Biological Interest Ontology, CHEBI_83503))
CAT (cetaben)
AHR (Perylene; An ortho- and peri-fused polycyclic arene comprising of five benzene rings that is anthracene in which the d,e and k,l sides are fused to benzene rings. (Chemical Entities of Biological Interest Ontology, CHEBI_29861))
